# positive regulation of cap-dependent translational initiation

Organism: Rattus norvegicus
Source: Gene Ontology annotations
Aspect: biological process
Evidence codes: IEA electronic annotation; ISO sequence orthology; ISS sequence or structural similarity

Any process that activates or increases the frequency, rate or extent of cap-dependent translational initiation.

Genes annotated directly (3):
- Pkp1 (plakophilin 1): involved in, IEA; ISO
- Akt2 (AKT serine/threonine kinase 2): involved in, ISS; ISO
- Nck1 (NCK adaptor protein 1): involved in, IEA; ISO

Identifier: GO:1903676
Synonyms: up regulation of cap-dependent translational initiation; up-regulation of cap-dependent translational initiation; upregulation of cap-dependent translational initiation
Parent terms: is a regulation of cap-dependent translational initiation; is a positive regulation of cytoplasmic translational initiation
Regulates: positively regulates cap-dependent translational initiation
